Relations of Homo sapiens CBY1 in MSigDB transcription factor motif sets, through Pathway Commons

CBY1 has its expression controlled by HSF1; NRF1; ZEB1.